Organism: Canis lupus familiaris
Source: miRDB v6.0
Method: targets predicted by MirTarget, scored from 50 to 100; a score above 80 is most likely real

Predicted targets, score 80 to 90 (37):
- ACP3 (acid phosphatase 3)
- ATG14 (autophagy related 14)
- CCNI (cyclin I)
- CGN (cingulin)
- CLASP2 (cytoplasmic linker associated protein 2)
- CLINT1 (clathrin interactor 1)
- COX5A (cytochrome c oxidase subunit Va)
- CPPED1 (calcineurin like phosphoesterase domain containing 1)
- CXADR (CXADR Ig-like cell adhesion molecule)
- DMXL1 (Dmx like 1)
- HMBOX1 (homeobox containing 1)
- HOXA9 (homeobox A9)
- ITGB6 (integrin subunit beta 6)
- MAN1C1 (mannosidase alpha class 1C member 1)
- MLIP (muscular LMNA interacting protein)
- MSMO1 (methylsterol monooxygenase 1)
- NLGN1 (neuroligin 1)
- NLRC5 (NLR family CARD domain containing 5)
- NT5C2 (5'-nucleotidase, cytosolic II)
- OTOR (otoraplin)
- PDCD6IP (programmed cell death 6 interacting protein)
- PDE10A (phosphodiesterase 10A)
- PTPMT1 (protein tyrosine phosphatase mitochondrial 1)
- RAB9A (RAB9A, member RAS oncogene family)
- RBM33 (RNA binding motif protein 33)
- RET (ret proto-oncogene)
- SH2D1A (SH2 domain containing 1A)
- SIK2 (salt inducible kinase 2)
- SMN (survival motor neuron)
- SOWAHA (sosondowah ankyrin repeat domain family member A)
- TBC1D23 (TBC1 domain family member 23)
- TMEM41B (transmembrane protein 41B)
- TSKU (tsukushi, small leucine rich proteoglycan)
- TSLIG3A (tRNA splicing ligase complex subunit 3A)
- UGGT1 (UDP-glucose glycoprotein glucosyltransferase 1)
- WDR43 (WD repeat domain 43)
- YTHDF3 (YTH N6-methyladenosine RNA binding protein F3)

Predicted targets, score 90 to 100 (15):
PAG1 ETAA1 ZNF367 FNTA ZNF281 ZNF354A RCAN3 CTNNB1 OSBPL6 STRIP2 PHACTR4 DPY19L1 TFCP2 PPP3R1 MXD1

Transcript models since retired from RefSeq, score 80 or more (90):
XM_005633583, XM_014122774, XM_005631985, XM_014106613, XM_014113099, XM_005628664, XM_014113112, XM_005628665, XM_014110383, XM_014110095, XM_014118817, XM_005626172, XM_014122772, XM_014122788, XM_005640990, XM_005634190, XM_014108752, XM_005629392, XM_014110087, XM_005615565, XM_850280, XM_005638468, XM_535501, XM_005637443, XM_849125,
XM_005636825, XM_014110384, XM_005628959, XM_014113092, XM_005638767, XM_005635660, XM_005615566, XM_014122771, XM_005634193, XM_005615816, XM_014109291, XM_005632295, XM_014107479, XM_005631318, XM_014113107, XM_005630616, XM_014122773, XM_014116233, XM_005618211, XM_005628957, XM_005634191, XM_005630618, XM_014109337, XM_005631986, XM_005626928,
XM_843457, XM_014120562, XM_005626927, XM_005631984, XM_014106612, XM_014108770, XM_005639910, XM_005630655, XM_005631271, XM_005634194, XM_014113096, XM_014117351, XM_005628666, XM_005617705, XM_014106479, XM_014113109, XM_005631983, XM_005630617, XM_005634188, XM_005634192, XM_014106480, XM_005622275, XM_005628956, XM_005628960, XM_005634195,
XM_014106614, XM_005638074, XM_014121528, XM_005634187, XM_005639911, XM_005631987, XM_005630656, XM_014110781, XM_005639928, XM_014110385, XM_541265, XM_005621528, XM_005634157, XM_014111316, XM_005617216

microRNA: cfa-miR-885
